heme transmembrane transporter activity
Bos taurus, Gene Ontology annotations

Enables the transfer of heme from one side of a membrane to the other.

Identifier: GO:0015232
Synonyms: haem transporter activity
Parent terms: is a transmembrane transporter activity
Child terms with annotated genes: ABC-type heme transporter activity (1)
Aspect: molecular function
Evidence codes: IBA biological aspect of ancestor; IDA direct assay; IEA electronic annotation

Genes annotated directly (3):
- FLVCR1 (FLVCR choline and heme transporter 1): enables, IBA; IEA
- SLC46A1 (solute carrier family 46 member 1): enables, IDA PMID:17335806; IEA
- SLC48A1 (solute carrier family 48 member 1): enables, IEA; IBA

Genes annotated directly: enables, IEA (4):
ABCC5, HPX, LOC509034, PGRMC2

Further genes annotated to more specific terms (1):
ABCB6
